# DNA replication preinitiation complex assembly

Organism: Bos taurus
Source: Gene Ontology annotations
Aspect: biological process
Evidence codes: IEA electronic annotation

The aggregation, arrangement and bonding together of a set of components to form the DNA replication preinitiation complex, a protein-DNA complex that is assembled at DNA replication origins as part of initiation of DNA replication. The complex consists of proteins that initiate the DNA binding, melt the helix and enable helicase activity.

Genes annotated directly (1):
- CDT1 (chromatin licensing and DNA replication factor 1): involved in, IEA

Further genes annotated to more specific terms (1):
CDC45

Identifier: GO:0071163
Synonyms: DNA replication preinitiation complex formation; pre-IC complex assembly
Parent terms: is a cell cycle process; is a protein-DNA complex assembly; part of nuclear DNA replication
Child terms with annotated genes: mitotic DNA replication preinitiation complex assembly (1)
